# TMEM259

Organism: Homo sapiens
Source: miEAA, NPInter mature

microRNAs (38):
- hsa-miR-1-3p
- hsa-miR-103a-2-5p
- hsa-miR-1249-3p
- hsa-miR-1306-3p
- hsa-miR-15b-5p
- hsa-miR-16-1-3p
- hsa-miR-195-3p
- hsa-miR-204-3p
- hsa-miR-206
- hsa-miR-211-3p
- hsa-miR-219a-5p
- hsa-miR-22-3p
- hsa-miR-296-3p
- hsa-miR-300
- hsa-miR-324-3p
- hsa-miR-326
- hsa-miR-330-3p
- hsa-miR-342-3p
- hsa-miR-34a-3p
- hsa-miR-370-3p
- hsa-miR-375-3p
- hsa-miR-381-3p
- hsa-miR-409-5p
- hsa-miR-424-5p
- hsa-miR-4458
- hsa-miR-485-3p
- hsa-miR-497-3p
- hsa-miR-503-3p
- hsa-miR-532-3p
- hsa-miR-539-3p
- hsa-miR-613
- hsa-miR-615-3p
- hsa-miR-652-3p
- hsa-miR-665
- hsa-miR-6884-5p
- hsa-miR-6893-3p
- hsa-miR-7-2-3p
- hsa-miR-744-3p
